Mafg (Maf bZIP transcription factor G) (part 1 of 2)
Mus musculus, UniBind robust binding sites

Method: ChIP-seq peaks with a well-placed motif match, within 1000 bases of a transcription start site; from most of the collection's experiments

Genes with a site, most supported first (3608):
Sgk3, Gm29283, Ube2w, Eloc, D030040B21Rik, Ly96, ENSMUSG00000101644, Ptp4a1, ENSMUSG00000101223, Arhgef4, Gm37127, Gm37068, Vwa3b, Lyg1, ENSMUSG00000100178, ENSMUSG00000089088, Gm38228, Hecw2, Coq10b, ENSMUSG00000103030, 1700066M21Rik, 4930558J18Rik, Aox1, Cd28, Gm37205,
Fam237a, Idh1, Pikfyve, Myl1, Cps1, Xrcc5, Gm9553, Gm37931, Ctdsp1, Mff, Agfg1, ENSMUSG00000093782, Trpm8, ENSMUSG00000083064, Or9s13, Gm18700, Gm24553, Tmem37, Gm29345, Gm37510, Mgat5, Tmem163, Gm29599, Il10, ENSMUSG00000101549,
Syt2, Gm26783, Tmem9, ENSMUSG00000102277, Cfhr1, Gm6550, Gm37539, ENSMUSG00000103771, Gm4953, Gm22357, Gm50452, Snord78, Gm22489, Gm23212, Mir199a-2, Dnm3os, Rpsa-ps1, F5, Atp1b1, ENSMUSG00000091393, Aldh9a1, ENSMUSG00000095752, Nr1i3, Or10j5, Spta1,
Becn2, ENSMUSG00000102922, Gm15480, Ccdc121rt1, Gm37177, Capn8, Gm37800, Mir1981, Gm37662, Vash2, Gm37432, Slc30a1, Gm16897, Cd46, Plekhg1, Gm25515, Ipcef1, Gm48728, Gm48759, C330004P14Rik, Gm18942, Pex7, ENSMUSG00000097107, Gm6906, Gm31992,
ENSMUSG00000088165, Snx3, Scml4, Gm5949, Gm35028, ENSMUSG00000098409, Ascc3, ENSMUSG00000112376, Gm47644, Gja1, Fabp7, Gm17148, Srgn, Sirt1, Gm32515, ENSMUSG00000052426, Gm48023, Gm48036, Gm15397, Gm46234, Susd2, Krtap10-20, Agpat3, Gm47992, Nfic,
Sirt6, Ankrd24, ENSMUSG00000112110, ENSMUSG00000090200, Igf1, Gm17980, Mybpc1, Gm18391, Mgat4c, Gm47223, Gm47480, Gm47024, Gm48426, Tbk1, Xpot, Gm36208, Gm23819, Cd63, Or6c8b, Or6c8, Nf2, Snora9, Snhg15, Gm37439, 4930403D09Rik,
ENSMUSG00000082087, Nudcd2, Hmmr, Hnrnph1, Zfp454, Gm12208, LOC118567943, ENSMUSG00000084419, Gm12223, Hint1, ENSMUSG00000083657, Gm12246, Or5af2, Gm12265, Akap10, Pigl, Ncor1, Myh13, Snord118, Gm12306, ENSMUSG00000087003, Kcnab3os, Kctd11, Mir6338, Haspin,
Blmh, Nufip2, Ksr1, Adap2os, Gm48462, ENSMUSG00000084666, Cltc, Lpo, Gm11500, Spag9, Plekhh3, Tmem106a, Gm8738, ENSMUSG00000088259, ENSMUSG00000088702, Ftsj3, Psmc5, Cep95, Ddx5, Nol11, Arsg, Slc16a6, Wipi1, Ccdc40, Tbc1d16,
ENSMUSG00000085636, Mafg, Gm48610, Ldah, ENSMUSG00000112694, Lratd1, Gm48558, Rock2, Gm49327, Gm49692, ENSMUSG00000089441, Snx13, Etv1, Pnpla8, Gm47096, ENSMUSG00000112412, Gm40884, Pax9, Gm48258, 4930404H11Rik, Dhrs7, Gm17195, Cox16, Zfyve1, ENSMUSG00000113938,
Gm40893, Gm47116, Gm48771, ENSMUSG00000105998, Serpina1b, Gm47650, Gm48807, ENSMUSG00000113361, Gm48632, Tmem179, Inf2, Brf1, Epdr1, Sfrp4, Mir1896, H2ac14-ps, ENSMUSG00000105238, H2bc14, Vmn1r199, Gm19153, ENSMUSG00000083667, Gm11344, ENSMUSG00000082236, Mir6368, Gm11365,
Gm54771, Gm47150, Gm46411, Rreb1, Txndc5, Phactr1, Gm33958, Gm34466, ENSMUSG00000114843, Gm48648, Gm2762, Dok3, Gm4935, Ptdss1, Mterf3, Gm28557, Gm17039, Gm28044, Zfp953, Zfp87, Gm26965, D030007L05Rik, Gm47902, Arrdc3, ENSMUSG00000089827,
Cetn3, ENSMUSG00000097793, Gm47653, ENSMUSG00000114631, ENSMUSG00000114823, Gm48420, ENSMUSG00000114014, Gm24032, Sv2c, Gm5086, Tnpo1, Naip2, Gm36994, ENSMUSG00000114846, Nln, ENSMUSG00000042590, 3830408C21Rik, ENSMUSG00000098836, ENSMUSG00000099323, Pde4d, Hspb3, Mocs2, 4833420G17Rik, ENSMUSG00000114765, Gm47782,
Ngly1, Oxsm, Gm48163, Gm8584, Anxa7, Gm56724, Gm18276, Dennd6a, Nt5dc2, Ldb3, A930038B10Rik, ENSMUSG00000114862, Ang6, ENSMUSG00000090180, Gm49310, Gm49519, Gm49204, Ang2, ENSMUSG00000115280, Gm23758, Trdj2, Slc7a7, Prmt5, Fgf9, Gm16301,
ENSMUSG00000102151, Dleu2, Fdft1, Nuggc, Trim35, 1700001G11Rik, Gm9570, Sorbs3, Gm49417, Gm4240, Gm49293, 1700108F19Rik, Ccdc122, Lacc1, Gm41230, ENSMUSG00000115821, Gm34589, Mir5130, Kctd12, Gm31072, 1700100I10Rik, ENSMUSG00000115689, Gm49031, Pcca, Gm17756,
ENSMUSG00000091194, Otulinl, ENSMUSG00000115829, Gm22979, Gm23754, Gm49282, Gm10384, Oxr1, 4930548G14Rik, Gm48926, ENSMUSG00000072584, Dscc1, Mrpl13, Gm22488, Gm24041, Tyw2, Washc5, Nsmce2, Myc, ENSMUSG00000115377, Zfat, Gm49459, Gm28113, Gm29517, ENSMUSG00000089396,
Plec, Scrt1, Mpst, Gm49490, Gcat, Pla2g6, Gtpbp1, ENSMUSG00000091492, Csdc2, Gm49489, Cyp2d38-ps, Pacsin2, Gm49469, Gm23737, Mir7118, Mapk8ip2, Gm49478, ENSMUSG00000116250, Larp4, ENSMUSG00000100084, Letmd1, ENSMUSG00000097827, Cela1, ENSMUSG00000098541, ENSMUSG00000099328,
Or1f19, Or1f20-ps1, ENSMUSG00000084304, Coro7, Gm15835, Mir6364, ENSMUSG00000087168, Hapstr1, Tnp2, ENSMUSG00000093897, Pla2g10, Pla2g10os, Gm53024, Fgd4, Serpind1, Dgcr6, Gm49597, Dvl3, Abcf3, Gm15760, Ehhadh, Gm26569, Gm49645, ENSMUSG00000116793, Gm9968,
ENSMUSG00000116919, ENSMUSG00000116999, Gm49631, Gm49651, ENSMUSG00000102344, E330011O21Rik, Chodl, Gm6278, 1810053B23Rik, Lca5l, Gm7043, Unc93a2, Fndc1, Unc93a, ENSMUSG00000093998, ENSMUSG00000095184, Zfp52, 9330136K24Rik, Zfp947, ENSMUSG00000117577, Rab40c, Gm16278, ENSMUSG00000118105, Gm8225, Snrpc,
Fkbp5, Pxt1, Gm50244, Pdxk-ps, ENSMUSG00000097305, Tapbp, Gm19412, Tsbp1, ENSMUSG00000082103, Dxo, Cdsn, H2-T22, Gm6034, H2-T10, ENSMUSG00000092277, Or1o1, Gm49821, Gm49825, Clic5, Gm14871, Gm22978, ENSMUSG00000117248, 1700016K05Rik, Ttc27, Rasgrp3,
Gm19689, Rpl21-ps7, Gm18832, Gm50091, ENSMUSG00000073647, Gm7400, Mtpap, Gm18526, Ttr, Gm16090, Mir6360, Mocos, Gm24246, Ammecr1l, Bin1, Nrep, Gm10549, Pcdh12, Gm50408, Gramd2b, Smim3, Dctn4, Pcyox1l, Spink13, Txnl1,
Wdr7, Fech, Gm6978, ENSMUSG00000091695, Gm50176, Gm30889, Zfp516, ENSMUSG00000117779, Gstp1, Gstp2, Aip, Top6bl, Gm54420, ENSMUSG00000095690, Rtn3, Mrpl16, Or4d6, Dtx4, Aldh1a7, Trpm3, Gm50445, Gm24252, ENSMUSG00000089993, Mir107, ENSMUSG00000114235,
Btaf1, Cc2d2b, Mir8091, Chuk, Gm25644, Gm50187, ENSMUSG00000087002, Fam107b, Gm37814, A230108P19Rik, Gm28641, Mrc1, Gm25147, Gm24670, Gm13411, Gm13370, Slc34a3, Snora43, Snhg7os, Mrps2, Bbln, Hc, ENSMUSG00000081421, ENSMUSG00000106994, Or1j12,
Or1j18, Or1j1, Zbtb6, ENSMUSG00000108210, ENSMUSG00000082931, Lrp1b, Gm13521, Itgb6, ENSMUSG00000077464, Gm13590, Ttc21b, Gm37964, G6pc2, ENSMUSG00000104570, Ube2e3, Med19, Tmx2, Gm28635, Timm10, Rtn4rl2, Or5j3, ENSMUSG00000084043, Pramel6, Gm23390, ENSMUSG00000082328,
Gm13885, Fmn1, ENSMUSG00000085448, 4930533B01Rik, Gm13973, Gm25189, Capn3, Trim69, Sord, Shc4, Eid1, Gm29010, Cpxm1, Lzts3, Mir103-2, Lamr1-ps1, Crls1, Gm14104, Snord17, Nanp, Srxn1, Plagl2, Bpifa5, Acss2, ENSMUSG00000093040,
Gm14254, Oser1, Mmp9, Gm11460, Prex1, Gm14237, ENSMUSG00000105205, Rtel1, Chmp4c, Lrrc31, Gm42695, Cetn4, Bbs12, Gm43439, ENSMUSG00000092891, Larp1b, Pgrmc2, ENSMUSG00000105258, ENSMUSG00000072387, ENSMUSG00000105397, Gm43437, P2ry1, B430305J03Rik, Gm9701, Arl14,
Fhip1a, Nup210l, S100a10, Tdpoz3, Gm4982, Gm42743, H3c13, Gm20628, H2bc18, ENSMUSG00000097299, ENSMUSG00000097539, Gm42869, Vangl1, Gm43241, ENSMUSG00000104685, Gm42677, Gm43066, ENSMUSG00000084508, Csf1, Gstm4, ENSMUSG00000105961, Vav3, Trmt13, Gm42457, Gm42893,
1700061I17Rik, Rwdd3, Gclm, Arsj, Gm43010, Gm43524, Gm42807, Slc39a8, Gm16559, Gbp7, ENSMUSG00000106367, 4930503B20Rik, ENSMUSG00000105035, Gm43833, Rabggtb, ENSMUSG00000064731, ENSMUSG00000065463, Gm24494, Gm42968, ENSMUSG00000055216, Gm11899, Ufl1, Mdn1, ENSMUSG00000081592, Gm12364,
Gne, Gm12677, Zbtb5, 1700055D18Rik, Slc25a51, Gm829, Pakap, Rgs3, Mir455, Ptprd, ENSMUSG00000080793, ENSMUSG00000087378, Gm12601, ENSMUSG00000052767, Cyp2j5, Patj, ENSMUSG00000086096, Gm24468, Mier1, Dnai4, ENSMUSG00000083957, ENSMUSG00000083783, Osbpl9, Atpaf1, Akr1a1,
Prdx1, Or13p4, Gm37817, Zfp69, ENSMUSG00000082891, Gm55994, 1700021L23Rik, Eva1b, Ago3, Gm12939, Zbtb8a, Khdrbs1, ENSMUSG00000073753, Gm13007, C1qb, Ubxn10, Klhdc7a, Mir2139, Spata21, ENSMUSG00000103366, Masp2, Lzic, Nmnat1, Pik3cd, ENSMUSG00000084807,
H6pd, Park7, ENSMUSG00000085593, Gm13117, ENSMUSG00000097871, Slc35e2, Mxra8, Mxra8os, Samd11, ENSMUSG00000111895, ENSMUSG00000104716, Steap1, Gm23838, Dnd1-ps, ENSMUSG00000085352, Magi2, Gm22054, Rnf32, ENSMUSG00000081618, Gm43850, ENSMUSG00000088707, Mir6414, Gm43020, Gm43781, ENSMUSG00000083902,
Gm42728, ENSMUSG00000106706, Gm43280, Gm42571, Lrrc66, Aasdh, Mir5098, Gm2199, Pf4, Gm42530, Gm42714, Cxcl13, Mrpl1, Gm43251, Tmem150c, Plac8, ENSMUSG00000105097, 9430085M18Rik, ENSMUSG00000092354, Arhgap24, Aff1, Spp1, Gm42793, Gm22557, Slc26a1,
Gm42780, ENSMUSG00000106838, Bicdl1, Gm3786, ENSMUSG00000095477, Gm15690, Ddx54, Rita1, Rasal1, Pptc7, Atp2a2, Gm43412, Pitpnm2, Pitpnm2os1, Gm42495, Mir7033, Gm43604, Mir25, Mir106b, Mir93, Pvrig, Gm43397, ENSMUSG00000106956, Katnal1, Tex26,
N4bp2l2, ENSMUSG00000083794, Tes, Gm15473, Gm37978, Smo, Ahcyl2, Gm14528, Exoc4, ENSMUSG00000086762, Prss3b, Gm44213, Gimap9, Gm16499, Igkv12-89, Gm43220, Gm43218, Igkv8-16, Gm23485, Rnf103, Ptcd3, ENSMUSG00000108371, Mir7232, Mir468, ENSMUSG00000108194,
Loxl3, Dok1, Gm44415, Gm44418, Gm45140, Gm45216, Foxp1, Gm7946, ENSMUSG00000107458, Cidec, Gm43932, Gm43916, Gm44227, Gm6423, ENSMUSG00000108280, Itfg2, Styk1, ENSMUSG00000107728, Ube2q2l, ENSMUSG00000107572, ENSMUSG00000107964, ENSMUSG00000107814, Gm23462, Resf1, Tsen34,
Mboat7, Tmem86b, Nlrp4c, Zfp78, Gm44585, Vmn1r75, Gm45365, Vmn1r-ps64, Zfp324, Napa, Fbxo46, Gm25134, Nlrp4e, Gm36694, ENSMUSG00000108304, Cyp2b23, Ryr1, Gm26920, Zfp566, 1700020L13Rik, Wdr62, Pepd, Slc7a9, Dpy19l3, Gm44573,
Gm44816, Klk5, 1700028J19Rik, Gm36864, Myh14, ENSMUSG00000076036, Gm45564, Ldha, Mrgprb5, Gm44913, Tm2d3, Gm30075, Sv2b, 1500012K07Rik, ENSMUSG00000082400, Gm45168, Idh2, Sema4b, Mex3b, ENSMUSG00000109383, ENSMUSG00000108861, Il16, Zfand6, 2610206C17Rik, Gm44861,
Gm45162, Gm23928, Gm15412, Aqp11, Gm44934, Dnajb13, Or52b3, Or52d1, ENSMUSG00000086414, Or5p5, 4930431P19Rik, Gm23100, ENSMUSG00000099803, Tead1, ENSMUSG00000085945, Acsm1, Gm44966, Vwa3a, Gm44661, Cog7, Gm44987, Gm44749, Lcmt1, Nupr1, Gm57854,
ENSMUSG00000108617, Itgam, Gm22809, ENSMUSG00000108596, Itgad, Tacc2, Dmbt1, Gm45683, Or13a17, Or13s1-ps1, Cyp2e1, Pgghg, Lsp1, Tspan32os, Gm44732, Tnfrsf23, Cd209e, Cd209b, A230072I06Rik, Gm25278, 6820431F20Rik, Thsd1, Gpat4, ENSMUSG00000103925, Gm26714,
Gm44620, ENSMUSG00000109237, Fgfr1, ENSMUSG00000063932, Gm45861, ENSMUSG00000110153, Mtnr1a, Acsl1, Trappc11, Gm45650, Gm15654, Zfp963, Pgpep1, Ankle1, Ap1m1, Gm18001, Zswim4, Rad23a, Gm27169, ENSMUSG00000098086, Gm45640, ENSMUSG00000090778, Gm45909, ENSMUSG00000110710, Polr2c,
Kifc3, Mir7073, Cdh5, Utp4, Chtf8, Derpc, ENSMUSG00000077549, Zfp1, ENSMUSG00000110592, Pkd1l2, Usp10, ENSMUSG00000092329, Aprt, Tcf25, Sprtn, Exoc8, Mmp10, Endod1, 4930540M03Rik, Shfl, Qtrt1, Gm16853, Tmed1, Smarca4, Tmem205,
Dpy19l2, Gm7244, Or8c17, Or8c9, Or8c20, Or8c10, ENSMUSG00000101963, Sc5d, Oaf, Dpagt1, Phldb1, Gm48719, Gm20612, Cldn25, Gm47543, Bco2, Il18, Gm47854, Slc35f2, Sh2d7, Hykk, ENSMUSG00000111629, Adpgk, Glce, Mir5133,
Gm48193, ENSMUSG00000093759, Clpx, Rbpms2, Sltm, Atosa, Bcl2l10, Gm47800, ENSMUSG00000111580, Gsta4, Gm3126, Slc17a5, Sh3bgrl2, Prss35, Gm22866, ENSMUSG00000102097, Slc25a36, Gm28979, Gm29388, Ky, Inhca, Uba5, Acad11, Glyctk, Ccdc71,
ENSMUSG00000089082, Mlh1, Epm2aip1, ENSMUSG00000111364, Gm26448, Gm24044, Snora62, 5830454E08Rik, Gm26797, Gm47131, Ebp, Ddx3x, Steep1, Nkrf, Mcf2, Magea10, Pnma3, Renbp, Arhgef9, Dgat2l6, Gm614, ENSMUSG00000083897, 5730416F02Rik, Shroom2, Magea2,
ENSMUSG00000102175, Gm6123, Lypla1, Gm37988, Tcea1, Rb1cc1, ENSMUSG00000090031, Pcmtd1, Gm38008, Adhfe1, Gm37409, Gm38120, Gm25168, ENSMUSG00000100398, Gm38382, Smap1, Lgsn, Cfc1, ENSMUSG00000106081, Ankrd23, Gm37506, Unc50, Coa5, ENSMUSG00000102984, Il1r1,
Gm38070, Slc40a1, Gm53065, Gm28178, Ormdl1, Pms1, Gm28778, Gm18800, Hspd1, Hspe1, Spats2l, Ppil3, Nif3l1, ENSMUSG00000099490, Gm20257, Flacc1, Cflar, Casp8, Als2, Gm973, Wdr12, ENSMUSG00000081562, Gm38075, ENSMUSG00000100811, Creb1,
Ccnyl1, 2810408I11Rik, Gm28845, Gm25411, Gm27934, Gm26342, ENSMUSG00000095282, Fn1, Apol7d, ENSMUSG00000099707, Mir6351, Slc11a1, Prkag3, Tuba4a, Epha4, Gm7516, ENSMUSG00000084443, Gm37959, Dner, Mir5126, Gm16038, G530012D18Rik, Itm2c, Psmd1, Gm37914,
Gm37447, Ugt1a5, Hjurp, Spp2, Platr5, 1700067G17Rik, Sh3bp4, Ube2f, Per2, Asb1, Mir6900, Or6b3, ENSMUSG00000100781, Ankmy1, Gm28086, Sned1, Hdlbp, Stk25, D2hgdh, Macir, ENSMUSG00000089206, Gm8089, Rnu4atac, ENSMUSG00000107722, Gm24547,
Gm28911, Acmsd, Ubxn4, Yod1, Gm37084, Dyrk3, Ikbke, ENSMUSG00000095841, Slc45a3, Plekha6, Tmem183a, Ube2t, Gpr25, ENSMUSG00000097113, Gm25609, ENSMUSG00000102738, Nek7, Gm16304, Gm34816, 4930590L20Rik, Gm18751, Pla2g4a, Swt1, Trmt1l, 2810414N06Rik,
ENSMUSG00000104181, Tor3a, ENSMUSG00000049881, Rasal2, Sec16b, Brinp2, Gm37729, Pigc, Gm38304, 2810442N19Rik, Fmo1, Nme7, Blzf1, Mpc2, Dcaf6, Creg1, Pbx1, Ccdc190, Gm7299, Atf6, ENSMUSG00000053925, Fcer1g, Alyref2, ENSMUSG00000091993, ENSMUSG00000094668,
Ifi204, Ifi205, Gm36992, Gm37519, ENSMUSG00000102432, ENSMUSG00000095731, Drc8, Gm24405, Coq8a, Cnih3, Gm37018, Srp9, ENSMUSG00000073482, Mtarc1, Mir215, Mir194-1, Lyplal1, Gm37134, Rrp15, ENSMUSG00000097784, D1Pas1, ENSMUSG00000104464, Angel2, Gm37095, Flvcr1,
ENSMUSG00000097845, Spata45, Gm38188, Ppp2r5a, Ints7, Dtl, ENSMUSG00000102915, A130010J15Rik, G0s2, Esr1, Pcmt1, Gm30906, Sash1, Gm26674, Gm25682, Gm5177, Gm7198, Gm40604, Cited2, Nhsl1, Perp, Tnfaip3, ENSMUSG00000092051, ENSMUSG00000110967, Enpp1,
Enpp3, ENSMUSG00000112620, Echdc1, ENSMUSG00000110830, Gm20300, Gm48334, ENSMUSG00000094008, Gm48092, Gm47702, Rsph4a, Gm47049, Rev3l, Traf3ip2os1, Gm48839, Cdk19, Cd164, ENSMUSG00000090708, Cep57l1, Sesn1, ENSMUSG00000086428, Pdss2, D030045P18Rik, Gm6991, ENSMUSG00000084635, Man1a,
Gm16998, ENSMUSG00000112191, Gcc2, Ranbp2, ENSMUSG00000087994, ENSMUSG00000071280, Lrrc20, Kifbp, ENSMUSG00000105203, Ddx50, ENSMUSG00000048185, ENSMUSG00000111941, Rhobtb1, A930033H14Rik, ENSMUSG00000112813, Cisd1, Ipmk, Gm35721, Krtap10-28, Krtap12-21, Pdxk, Kiss1r, R3hdm4, Cirbp, Abhd17a,
Gm29093, Adat3, Scamp4, Timm13, Thop1, Dapk3, ENSMUSG00000053603, Apba3, Mfsd12, Smim44, BC024063, AU041133, Txnrd1, Gm47253, Ric8b, Mterf2, Fbxo7, ENSMUSG00000097692, Scyl2, 1500026H17Rik, ENSMUSG00000096598, Metap2, Gm47671, Gm48505, Gm25587,
Acss3, Gm38117, ENSMUSG00000112242, Frs2, Gm32141, Mdm2, ENSMUSG00000112711, Gm4065, Gm33677, ENSMUSG00000112243, Gm48118, ENSMUSG00000111926, Avpr1a, Gm48878, Gm24179, Tsfm, Mars1, ENSMUSG00000098057, Inhbc, Ptges3, Baz2a, Apof, Mir6916, Tmt1b, ENSMUSG00000097691,
Gm18755, Gm31793, Tcn2, Ewsr1, Rhbdd3, Ddx56, Gm11982, Upp1, ENSMUSG00000083925, Egfr, ENSMUSG00000103828, Slc1a4, Aftph, Gm12039, Gm12050, Zrsr1, ENSMUSG00000085665, Usp34, Gm22753, ENSMUSG00000080631, Pnpt1, Gm12091, Gm12092, Cimip6, ENSMUSG00000085772,
4930524B15Rik, Mpg, Rpsa-ps4, Spdl1, ENSMUSG00000082309, Fbll1, Fabp6, Ttc1, Gm12162, Gm12165, Trim7, Gm5431, Psme2b, Or2y1g, Cnot6, Gm12195, Mrnip, Zfp354c, ENSMUSG00000081296, Clk4, Msantd5l, Cdkl3, Kif3a, A430108G06Rik, Gm12214,
Lyrm7, Slc36a1os, Sparc, G3bp1, Mfap3, Fam114a2, Zfp672, ENSMUSG00000087347, Or2z2, Or2w3, Gm12570, Trim11, 2310058D17Rik, Iba57, Zkscan17, 4933439C10Rik, Usp22, Gm45605, Sack1g, ENSMUSG00000020548, ENSMUSG00000118601, Zkscan6, Aurkb, Per1, Kcnab3,
Kdm6bos, Wrap53, Trp53, Polr2a, Chrnb1, Tmem102, Plscr3, Slc2a4, Bacc1, Pelp1, Pld2, ENSMUSG00000072768, Pfn1, Eno3, Gm12319, Or1r1, Srr, Rtn4rl1, Mir22, Rilp, Slc43a2, Glod4, Mrm3, ENSMUSG00000088913, Nsrp1,
Mir423, Omg, Psmd11, Ccl2, Ccl12, Gm11421, Cct6b, Zfp830, Rad51d, Ap2b1, Mrm1, Gm11443, Vmp1, Ptrh2, Dhx40, Ypel2, Gdpd1, Gm11479, Smg8, ENSMUSG00000095969, ENSMUSG00000096205, Mtmr4, Akap1, Scpep1, B230206L02Rik,
Ankrd40, Kat7, Gm11520, Spop, Phb1, Nfe2l1, Socs7, Cdk12, Mien1, Nr1d1, Krtap29-1, Eif1, Odad4, Stat3, ENSMUSG00000076227, ENSMUSG00000082478, Ifi35, Nbr1, Brca1, Rdm1, ENSMUSG00000065767, Lsm12, G6pc3, Grn, Gosr2,
C130046K22Rik, Cdc27, Myl4, Gm11661, Gm11639, Tlk2, ENSMUSG00000099681, Ace, Map3k3, Smarcd2, Smurf2, ENSMUSG00000099125, Gm11715, Pitpnc1, Sox9, ENSMUSG00000083769, Slc16a5, H3f3b, Trim65, ENSMUSG00000104857, Gm26413, Acox1, Ten1, Exoc7, Snord1a,
Snord1b, Gm11732, Pgs1, Cyth1, ENSMUSG00000085548, Gaa, Sgsh, Slc26a11, Gm11766, Bahcc1, Nploc4, Dcxr, Dus1l, Csnk1d, Narf, Fn3krp, Asxl2, 1110002L01Rik, ENSMUSG00000084597, Gm20348, Mfsd2b, Gm48633, Apob, Gm48898, Gm48075,
Gm25610, Nbas, ENSMUSG00000113283, Trib2, ENSMUSG00000097580, Lpin1, Pdia6, ENSMUSG00000113992, Gm48635, Gm49699, ENSMUSG00000113751, Gm26211, Gm48897, Kidins220, ENSMUSG00000113774, 4930480M12Rik, Eipr1, Gm48904, Tmem18, Gm33308, Sypl1, 4933406C10Rik, Gm47375, Gm22220, Eapp,
ENSMUSG00000096349, Psma6, Brms1l, Gemin2, ENSMUSG00000114039, Fkbp3, ENSMUSG00000113228, Actr10, Dhrs7l, Hif1a, Plekhg3, Mir5135, Garin2, Rad51b, ENSMUSG00000112421, S2bpcox16, Synj2bp, Gm17191, ENSMUSG00000091947, ENSMUSG00000113881, Papln, Acot2, Gm47943, Acot4, ENSMUSG00000113475,
Gm40474, Acot5, Dnal1, Ptgr2, Rnf113a2, Abcd4, Fcf1, Arel1, Rps6kl1, Fos, Ttll5, Erg28, ENSMUSG00000098423, Gm8504, ENSMUSG00000113401, Gm46998, Gm48513, ENSMUSG00000113583, Gm18632, ENSMUSG00000114132, 1700064M15Rik, ENSMUSG00000082604, Ndufb1, Lgmn, Mir1936,
Serpina1d, Serpina5, Serpina3h, Serpina3i, Serpina3k, Serpina3m, Serpina3n, Syne3, Gskip, Papola, Mir154, Mirg, Gm47187, Wdr20, Mok, 4921507G05Rik, Rps19-ps6, Klc1, ENSMUSG00000113926, Akt1, Cep170b, ENSMUSG00000104218, Ighv1-47, Speer6-ps1, Gdi2,
Gm47905, Akr1c19, Wdr37, Gm48374, Idi2l, Gm48650, Gm8784, Gm48871, Zmynd11, Chrm3, Gm47727, Zkscan8, H2bc13, H4c11, Gm11290, Gm48356, ENSMUSG00000084038, Vmn1r214, Vmn1r-ps126, ENSMUSG00000104750, H3c6, H4c4, Hfe, BC005537, Sox4,
Gm25186, Gm48883, ENSMUSG00000083149, Serpinb6b, Fam50b, Gm47157, Gm8245, Gm48707, Gm22126, Rpp40, Gm48746, ENSMUSG00000114828, Gm47994, Eef1e1, Gm47348, Pak1ip1, A730081D07Rik, ENSMUSG00000114247, Ranbp9, A330076C08Rik, ENSMUSG00000113492, Gm34991, ENSMUSG00000113007, Secisbp2, Gm26651,
Nfil3, 4833439L19Rik, Cltb, Lman2, Macroh2a1, Kif27, ENSMUSG00000113495, Fbp1, Cdk20, ENSMUSG00000113696, Uqcrb, Ramacl, Gm49064, Zfp458, Zfp457, Zfp595, Gm7928, Zfp58, Zfp729b, Zfp729a, ENSMUSG00000114923, Zfp738, Zfp493, 1700112M02Rik, Gm4052,
Cep72, Gm23127, Gm31219, ENSMUSG00000114522, 9330111N05Rik, Gm4211, Gm47088, Jmy, Crhbp, Gfm2, Nsa2, Cenph, Gm2534, Mast4, ENSMUSG00000096642, Erbin, Rgs7bp, Smim15, Gm15322, A430090L17Rik, Pelo, Gm10734, Pdhb, Cep15, Gm49355
